Relations of Homo sapiens DESI1 in curated interaction databases, through Pathway Commons

DESI1 interacts with ABI3 (IntAct/BioGRID) [PMID 32296183]; AGR3 (IntAct/BioGRID) [PMID 32296183]; BAG6 (BioGRID) [PMID 29666234]; CCDC158 (BioGRID) [PMID 32296183]; CDIP1 (IntAct/BioGRID) [PMID 32296183]; CDSN (BioGRID) [PMID 32296183]; CTAG1A (IntAct/BioGRID) [PMID 32296183]; CTAG1B (IntAct/BioGRID) [PMID 32296183]; CTAG2 (IntAct/BioGRID) [PMID 32296183]; DAZAP2 (IntAct/BioGRID) [PMID 32296183]; ERP29 (IntAct/BioGRID) [PMID 32296183]; EVI2B (IntAct/BioGRID) [PMID 32296183]; FAS (BioGRID) [PMID 34917906]; FGF7 (BioGRID) [PMID 21988832]; GOLM1 (IntAct/BioGRID) [PMID 32296183]; HDAC1 (IntAct/BioGRID) [PMID 26496610]; HNRNPK (BioGRID) [PMID 29666234]; HRAS (BioGRID) [PMID 33961781]; KLRF1 (IntAct/BioGRID) [PMID 32296183]; MEOX2 (BioGRID) [PMID 32296183]; MOV10 (BioGRID) [PMID 22658674]; NME3 (IntAct/BioGRID) [PMID 32296183]; NT5C3A (IntAct/BioGRID) [PMID 32296183]; NXF1 (BioGRID) [PMID 22658674]; PLPPR4 (BioGRID) [PMID 33961781].
DESI1 interacts with PRR5 (IntAct/BioGRID) [PMID 32296183]; PSMA1 (BioGRID) [PMID 29666234]; PSMA2 (BioGRID) [PMID 29666234]; PSMA4 (BioGRID) [PMID 29666234]; PSMA5 (BioGRID) [PMID 29666234]; PSMA6 (BioGRID) [PMID 29666234]; PSMA7 (BioGRID) [PMID 29666234]; PSMA8 (BioGRID) [PMID 29666234]; PSMB1 (BioGRID) [PMID 29666234]; PSMB3 (BioGRID) [PMID 29666234]; PSMB5 (BioGRID) [PMID 29666234]; PSMB7 (BioGRID) [PMID 29666234]; PSMC1 (BioGRID) [PMID 29666234]; PSMC2 (BioGRID) [PMID 29666234]; PSMC3 (BioGRID) [PMID 29666234]; PSMC4 (BioGRID) [PMID 29666234]; PSMC5 (BioGRID) [PMID 29666234]; PSMD11 (BioGRID) [PMID 29666234]; PSMD12 (BioGRID) [PMID 29666234]; PSMD4 (BioGRID) [PMID 29666234]; PSMD8 (BioGRID) [PMID 29666234]; RNF4 (IntAct/BioGRID) [PMID 32296183]; RPS27A (IntAct/BioGRID) [PMID 32296183]; SERPINB4 (BioGRID) [PMID 33961781]; SHISA4 (IntAct/BioGRID) [PMID 32296183].
DESI1 interacts with SHISA5 (IntAct/BioGRID) [PMID 32296183]; SMIM21 (IntAct/BioGRID) [PMID 32296183]; SPANXN5 (BioGRID) [PMID 33961781]; TAS2R41 (IntAct/BioGRID) [PMID 32296183]; TMBIM6 (BioGRID) [PMID 29666234]; UBA52 (IntAct/BioGRID) [PMID 32296183]; UBB (IntAct/BioGRID) [PMID 32296183]; UBC (IntAct/BioGRID) [PMID 29666234, 32296183]; UBQLN1 (IntAct/BioGRID) [PMID 29666234, 32296183]; UBQLN2 (IntAct/BioGRID) [PMID 29666234, 32296183, 33277362]; UBQLN4 (BioGRID) [PMID 29666234]; UBQLNL (IntAct/BioGRID) [PMID 32296183]; UHRF2 (IntAct/BioGRID) [PMID 32296183]; XPO1 (BioGRID) [PMID 29666234]; ZBTB46 (BioGRID) [PMID 22370726].